Curated Gene Ontology annotations of one organism
Evidence codes: EXP inferred from experiment; IDA direct assay; IMP mutant phenotype; IPI physical interaction; NAS non-traceable author statement

DNA integration (biological process, GO:0015074)
- int (Integrase): involved in, IDA PMID:6444632

bidirectional double-stranded viral DNA replication (biological process, GO:0039686)
- O (Replication protein O): involved in, IDA PMID:2525129
- P (Helicase loader): involved in, IDA PMID:2525129

latency-replication decision (biological process, GO:0098689)
- cro (Regulatory protein cro): involved in, IDA PMID:29158090

maintenance of viral latency (biological process, GO:0019044)
- cI (Repressor protein cI): involved in, IMP PMID:17908932

membrane fusion (biological process, GO:0061025)
- Rz1 (Spanin, outer lipoprotein subunit): involved in, IDA PMID:25870259
- Rz (Spanin, inner membrane subunit): involved in, IDA PMID:25870259

negative regulation of DNA-templated transcription (biological process, GO:0045892)
- cro: involved in, IMP PMID:17908932
- cI: involved in, IDA (has input UniProtKB:P03034) PMID:17908932

negative regulation of cytolysis (biological process, GO:0045918)
- S (Antiholin): involved in, IDA PMID:21187415

negative regulation of proteolysis (biological process, GO:0045861)
- Rz1: involved in, IDA PMID:20734329

negative regulation of viral transcription (biological process, GO:0032897)
- cro: involved in, IDA PMID:1065873; involved in, IMP (has input UniProtKB:P03034) PMID:17908932

positive regulation of viral transcription (biological process, GO:0050434)
- cI: involved in, IDA (has input UniProtKB:P03034) PMID:17908932

receptor-mediated virion attachment to host cell (biological process, GO:0046813)
- stf (Tail fiber protein): involved in, IDA PMID:30463036
- J (Tip attachment protein J): involved in, IMP PMID:10629200

regulation of DNA-templated transcription elongation (biological process, GO:0032784)
- N (Antitermination protein N): involved in, NAS PMID:28452979

regulation of transcription by RNA polymerase II (biological process, GO:0006357)
- N: involved in, IDA PMID:30795892; involved in, IDA PMID:9659923; involved in, EXP PMID:9063900

release from viral latency (biological process, GO:0019046)
- cro: involved in, IMP (happens during response to UV) PMID:17908932

response to UV (biological process, GO:0009411)
- cro: involved in, IMP PMID:17908932

transcription antitermination (biological process, GO:0031564)
- N: involved in, IDA PMID:28452979; involved in, IMP PMID:9659923
- Q (Antitermination protein Q): involved in, IDA PMID:18832144

viral DNA genome packaging (biological process, GO:0019073)
- D (Capsid decoration protein): involved in, IDA PMID:18801370
- Nu1 (Terminase small subunit): involved in, IDA PMID:15755448
- A (Terminase, large subunit): involved in, EXP PMID:11866517; involved in, IDA PMID:2965251; involved in, IDA PMID:8428984

viral genome packaging (biological process, GO:0019072)
- Fi (DNA-packaging protein FI): involved in, IDA PMID:22801427

viral release from host cell (biological process, GO:0019076)
- Rz1: involved in, IDA PMID:28040784

viral release from host cell by cytolysis (biological process, GO:0044659)
- R (Endolysin): involved in, IDA PMID:28637001; involved in, IDA PMID:6448076
- S: involved in, IDA PMID:9573208

viral release via disruption of host outer membrane (biological process, GO:0090680)
- Rz1: involved in, IMP PMID:22904283
- Rz: involved in, IMP PMID:22904283

viral tail assembly (biological process, GO:0098003)
- T (Tail assembly protein GT): involved in, IDA PMID:23911548; involved in, IDA PMID:23851014
- H (Tape measure protein): involved in, IMP PMID:6096021; involved in, IMP PMID:2952887; involved in, IDA PMID:6096021
- G (Tail assembly protein G): involved in, IMP PMID:23851014; involved in, IDA PMID:23911548
- L (Tail tip protein L): involved in, IMP PMID:23542343

virion assembly (biological process, GO:0019068)
- FII (Head-tail connector protein FII): involved in, IDA PMID:20660769; involved in, IMP PMID:20660769

virion attachment to host cell (biological process, GO:0019062)
- stf: involved in, IDA PMID:1439823
- J: involved in, IDA PMID:16489764

T=7 icosahedral viral capsid (cellular component, GO:0039620)
- E (Major capsid protein): located in, IDA PMID:8411174

host cell cytoplasm (cellular component, GO:0030430)
- E: located in, EXP PMID:265585

host cell outer membrane (cellular component, GO:0039662)
- Rz1: part of, IDA PMID:8626053

host cell plasma membrane (cellular component, GO:0020002)
- Rz1: located in, EXP PMID:23387988
- Rz: located in, EXP PMID:18713319
- S: part of, IDA PMID:6213604; part of, IDA PMID:11029427; part of, IDA PMID:2137120

viral capsid (cellular component, GO:0019028)
- E: located in, IDA PMID:2141087

viral capsid, decoration (cellular component, GO:0098021)
- D: part of, IDA PMID:25053840; part of, IMP PMID:609100; located in, IDA PMID:18786402

viral portal complex (cellular component, GO:0046798)
- B (Portal protein B): part of, IDA PMID:6232391

viral terminase, large subunit (cellular component, GO:0098009)
- A: part of, IDA PMID:11866517

viral terminase, small subunit (cellular component, GO:0097710)
- Nu1: part of, IDA PMID:15755448

virus tail (cellular component, GO:0098015)
- Z (Tail completion protein Z): located in, IDA PMID:1003470
- U (Tail tube terminator protein): located in, IDA PMID:835226

virus tail, fiber (cellular component, GO:0098024)
- stf: part of, IDA PMID:1439823

virus tail, tube (cellular component, GO:0098026)
- V (Tail tube protein): located in, IDA PMID:835226

ATP hydrolysis activity (molecular function, GO:0016887)
- Nu1: enables, IDA PMID:2965248; enables, IDA PMID:8611586
- A: enables, IDA PMID:8428984; enables, IMP PMID:30541105; enables, IMP PMID:11866517

DNA binding (molecular function, GO:0003677)
- O: enables, IDA PMID:2525129
- cro: enables, IDA PMID:9653037

DNA helicase activity (molecular function, GO:0003678)
- A: enables, IDA PMID:8175794

RNA binding (molecular function, GO:0003723)
- N: enables, EXP PMID:9659923

RNA polymerase binding (molecular function, GO:0070063)
- N: enables, IDA PMID:30795892

RNA stem-loop binding (molecular function, GO:0035613)
- N: enables, IMP PMID:9659923

bacterial-type RNA polymerase core enzyme binding (molecular function, GO:0001000)
- N: enables, IMP PMID:9659923

core promoter sequence-specific DNA binding (molecular function, GO:0001046)
- cro: enables, IDA PMID:17908932
- cI: enables, IDA PMID:17908932

deoxyribonuclease inhibitor activity (molecular function, GO:0060703)
- gam (Host-nuclease inhibitor protein gam): enables, IDA PMID:4275917; enables, IMP PMID:4275917

endonuclease activity (molecular function, GO:0004519)
- A: enables, IDA PMID:2970303; enables, IDA PMID:7813453; enables, IDA PMID:17870092

identical protein binding (molecular function, GO:0042802)
- xis (Excisionase): enables, IPI with UniProtKB:P03699 PMID:17287355
- C (Capsid assembly protease C): enables, IPI with UniProtKB:P03711 PMID:21943085
- cI: enables, IPI with UniProtKB:P03034 PMID:18432246; enables, IPI with UniProtKB:P03034 PMID:21943085

lysozyme activity (molecular function, GO:0003796)
- R: enables, IDA PMID:4889461

lytic endotransglycosylase activity (molecular function, GO:0008932)
- R: enables, EXP PMID:6448076; enables, EXP PMID:10556513

peptidoglycan lytic transglycosylase activity (molecular function, GO:0008933)
- R: enables, IDA PMID:9514719; enables, IMP PMID:10556513

pore-forming activity (molecular function, GO:0140911)
- S: enables, IMP PMID:11361346

protein binding (molecular function, GO:0005515)
- P03772 (Serine/threonine-protein phosphatase): enables, IPI with UniProtKB:Q64702 PMID:17174311
- cII (Transcriptional activator II): enables, IPI with UniProtKB:P0AAI3 PMID:20599668
- N: enables, IPI with UniProtKB:P0AFF6 PMID:9659923

protein homodimerization activity (molecular function, GO:0042803)
- cro: enables, IDA PMID:9653037; enables, IDA PMID:7500341

sequence-specific DNA binding, bending (molecular function, GO:0044374)
- Nu1: enables, IDA PMID:16618107

single-stranded RNA binding (molecular function, GO:0003727)
- N: enables, EXP PMID:9063900

transcription antitermination factor activity, RNA binding (molecular function, GO:0001072)
- N: enables, IMP PMID:9659923

type II site-specific deoxyribonuclease activity (molecular function, GO:0009036)
- A: enables, EXP PMID:1534952; enables, EXP PMID:23134123; enables, EXP PMID:7813453

Organism: Escherichia phage Lambda
